autosomal dominant intellectual developmental disorder 69
Xenopus tropicalis, Alliance of Genome Resources disease annotations

An autosomal dominant intellectual developmental disorder characterized by developmental delay with variably impaired intellectual development that has material basis in heterozygous mutation in the LMAN2L gene on chromosome 2q11.

Identifier: DOID:0061042
Synonyms: autosomal dominant mental retardation 69; MRD69
Parent terms: is a autosomal dominant intellectual developmental disorder
Evidence codes: IEA electronic annotation

Associated genes (1):
- lman2l (lectin, mannose-binding 2-like): implicated via orthology, IEA based on LMAN2L (Hsa)
